GO0042662 negative regulation of mesodermal cell fate specification
Homo sapiens, miEAA, miRWalk GO mature

microRNAs (4):
- hsa-miR-29a-3p
- hsa-miR-31-5p
- hsa-miR-1-3p
- hsa-miR-218-5p
